Organism: Danio rerio
Source: FishEnrichr library Phenotype GeneRIF Predicted zscore
Set type: genes predicted for the term from their co-expression with genes already linked to it

Genes (76):
nkx2.7, arf1, foxc1a, ackr3b, ism1, selenoh, akt2, plod1a, sulf1, lama1, notch3, igf2bp1, tp63, ajuba, angptl2b, sec31a, hoxd4a, lama5, lfng, rock2a, alcamb, barx1, yap1, cnn2, cfl1l,
col18a1a, rpl36, fzd7a, cdh2, epha4a, frem1b, fbn3, foxc1b, nog1, wls, cav1, dlx5a, znf503, gpc4, gata5, smo, smad1, pard6gb, cxcl12b, cd2ap, fzd2, lamb1a, hmcn2, ephb4b, pes1,
gli2a, efnb2b, dld, net1, wnt5b, rps19, ybx1, cers2b, boc, gli2b, hoxc9a, greb1, jam3b, cemip2, meox1, jupa, krt8, amotl2a, cdx4, vclb, serpinh1b, rpl22, naca, cdkn1ca, dlx3b,
dusp6

Set: pharyngeal arch 6 skeleton
